GO term: calmodulin binding
Species: Arabidopsis thaliana
Database: Gene Ontology annotations
Description: Binding to calmodulin, a calcium-binding protein with many roles, both in the calcium-bound and calcium-free states.
Identifier: GO:0005516
Parent terms: is a protein binding
Aspect: molecular function
Evidence codes: IBA biological aspect of ancestor; IDA direct assay; IEA electronic annotation; IPI physical interaction; ISS sequence or structural similarity; TAS traceable author statement

Genes annotated directly (80):
- ACA1: enables, TAS PMID:11782485; IEA
- ACA2: enables, TAS PMID:11782485; IDA PMID:9422775; IEA
- ACA4: enables, IDA PMID:11115896; TAS PMID:11782485; IEA
- ACA8: enables, TAS PMID:11782485; IEA
- ACA9 (autoinhibited Ca(2+)-ATPase 9): enables, IDA PMID:15197266; IEA
- AT1G04280 (P-loop containing nucleoside triphosphate hydrolases superfamily protein): enables, IDA PMID:31554701
- AT2G15760 (calmodulin-binding protein (DUF1645)): enables, TAS PMID:11782485
- AT2G18750 (Calmodulin-binding protein): enables, TAS PMID:11782485; IEA
- AT2G24300 (Calmodulin-binding protein): enables, TAS PMID:11782485; IEA
- AT2G26190 (calmodulin-binding family protein): enables, IPI with CAM5 PMID:29951071
- AT2G38800 (Plant calmodulin-binding protein-like protein): enables, TAS PMID:11782485; IEA
- AT3G16940 (calmodulin-binding transcription activator): enables, IDA PMID:12218065
- AT3G25030 (RING/U-box superfamily protein): enables, TAS PMID:11782485
- AT3G43120 (SAUR-like auxin-responsive protein family): enables, TAS PMID:11782485
- AT4G25800 (Calmodulin-binding protein): enables, TAS PMID:11782485; IEA
- AT5G04020 (calmodulin binding protein): enables, TAS PMID:11782485; IEA
- AT5G28300 (Duplicated homeodomain-like superfamily protein): enables, IDA PMID:22325890
- AT5G40190 (RNA ligase/cyclic nucleotide phosphodiesterase family protein): enables, TAS PMID:11782485
- AT5G57580 (Calmodulin-binding protein): enables, TAS PMID:11782485; IEA
- AT5G62570 (Calmodulin binding protein-like protein): enables, TAS PMID:11782485; IDA PMID:24134885; IEA
- ATMPK8 (Protein kinase superfamily protein): enables, IPI with CAM4 PMID:21419340
- BAG6 (BCL-2-associated athanogene 6): enables, IPI with CAM4, CAM2, CAM7, CAM3 PMID:16003391
- BT1 (BTB and TAZ domain protein 1): enables, IDA PMID:15316289; IEA
- BT2 (BTB and TAZ domain protein 2): enables, IDA PMID:15316289; IEA
- BT3 (BTB and TAZ domain protein 3): enables, IDA PMID:15316289; IEA
- BT4 (BTB and TAZ domain protein 4): enables, IDA PMID:15316289; IEA
- BT5 (BTB and TAZ domain protein 5): enables, IDA PMID:15316289; IEA
- CAMBP25 (calmodulin (CAM)-binding protein of 25 kDa): enables, IDA PMID:15086802; IBA
- CBP60G (Cam-binding protein 60-like G): enables, IDA PMID:19214217; IDA PMID:20921422; IDA PMID:21615571; IEA
- CIP111 (Cam interacting protein 111): enables, IDA PMID:11346951; TAS PMID:11782485
- CNGC1 (cyclic nucleotide gated channel 1): enables, TAS PMID:11782485
- CNGC3 (cyclic nucleotide gated channel 3): enables, TAS PMID:11782485
- CNGC4 (cyclic nucleotide-gated cation channel 4): enables, TAS PMID:11782485
- CNGC5 (cyclic nucleotide gated channel 5): enables, TAS PMID:11782485
- CNGC6 (cyclic nucleotide-gated channel 6): enables, TAS PMID:11782485
- CNGC9 (cyclic nucleotide gated channel 9): enables, TAS PMID:11782485
- CPN20 (chaperonin 20): enables, TAS PMID:11782485
- CPSF30 (cleavage and polyadenylation specificity factor 30): enables, IDA PMID:16500995
- CRCK1 (calmodulin-binding receptor-like cytoplasmic kinase 1): enables, IDA PMID:15292241
- CRK1 (CDPK-related kinase 1): enables, IDA PMID:15196054; IBA
- CRK3: enables, IDA PMID:17978582; IBA
- CRLK1 (Protein kinase superfamily protein): enables, IDA PMID:20026608
- DND1 (Cyclic nucleotide-regulated ion channel family protein): enables, TAS PMID:11782485
- DRL1: enables, IDA PMID:12615938
- DSPTP1 (dual specificity protein phosphatase 1): enables, IDA PMID:14570888
- DWF1 (cell elongation protein / DWARF1 / DIMINUTO (DIM)): enables, IDA PMID:16193053
- EDA39 (calmodulin-binding family protein): enables, IPI with CAM5 PMID:22572939
- EICBP.B (ethylene induced calmodulin binding protein): enables, TAS PMID:11782485; IDA PMID:11925432
- GAD (glutamate decarboxylase): enables, TAS PMID:11782485; IDA PMID:9700069; IEA
- GAD2 (glutamate decarboxylase 2): enables, TAS PMID:11782485; IEA
- IQD1 (IQ-domain 1): enables, IDA PMID:15960618; IBA
- IQD16 (IQ-domain 16): enables, IPI with CAM2 PMID:28115582; IBA
- IQD20 (IQ-domain 20): enables, IDA PMID:16368012; IDA PMID:23204523; IDA PMID:28115582; IBA
- IQD5 (IQ-domain 5): enables, IDA PMID:30407556; IBA
- LP1 (lipid transfer protein 1): enables, IDA PMID:15757661
- MAP18 (microtubule-associated protein 18): enables, IDA PMID:20061304; IDA PMID:23445487
- MEE62 (Leucine-rich repeat protein kinase family protein): enables, IDA PMID:14720124
- MYB2 (myb domain protein 2): enables, IDA PMID:15569682
- NADK2 (NAD kinase 2): enables, IDA PMID:15247403
- NPG1 (tetratricopeptide repeat (TPR)-containing protein): enables, IDA PMID:12928497
- NPGR1 (no pollen germination related 1): enables, TAS PMID:12928497
- NPGR2 (no pollen germination related 2): enables, TAS PMID:12928497
- NTL9 (NAC transcription factor-like 9): enables, IDA PMID:17947243
- PCAP1 (plasma-membrane associated cation-binding protein 1): enables, IDA PMID:18397324
- PSAN (photosystem I reaction center subunit PSI-N, chloroplast, putative / PSI-N, putative (PSAN)): enables, TAS PMID:11782485
- PSL4 (calmodulin-binding protein): enables, TAS PMID:11782485
- RPT5A (regulatory particle triple-A ATPase 5A): enables, TAS PMID:11782485
- SD1-13 (S-domain-1 13): enables, IDA PMID:19071125
- SR1: enables, TAS PMID:11782485; IDA PMID:12218065
- TGA3 (transcription factor TGA3): enables, TAS PMID:11782485; IDA PMID:8672891
- TWD1 (FKBP-type peptidyl-prolyl cis-trans isomerase family protein): enables, IDA PMID:12410806
- UBP6 (ubiquitin-specific protease 6): enables, IDA PMID:15987637
- WRKY11 (WRKY DNA-binding protein 11): enables, IDA PMID:15733871; IEA
- WRKY15 (WRKY DNA-binding protein 15): enables, IDA PMID:15733871; IEA
- WRKY17 (WRKY DNA-binding protein 17): enables, IDA PMID:15733871; IEA
- WRKY21 (WRKY DNA-binding protein 21): enables, IDA PMID:15733871; IEA
- WRKY39 (WRKY DNA-binding protein 39): enables, IDA PMID:15733871; IEA
- WRKY7 (WRKY DNA-binding protein 7): enables, IDA PMID:15733871; IEA
- WRKY74 (WRKY DNA-binding protein 74): enables, IDA PMID:15733871; IEA
- ZWI (kinesin-like calmodulin-binding protein (ZWICHEL)): enables, TAS PMID:11782485; IDA PMID:14688294; IDA PMID:8636137

Genes annotated directly: enables, IBA (60):
AT1G49580, AT3G19100, AT3G49370, AT3G56760, AT3G56880, AT4G21820, AT5G24430, CDPK1, CDPK19, CDPK2, CDPK6, CDPK9, CPK1, CPK13, CPK14, CPK15, CPK16, CPK17, CPK18, CPK19, CPK2, CPK20, CPK21, CPK22, CPK23,
CPK24, CPK25, CPK26, CPK27, CPK28, CPK29, CPK30, CPK31, CPK32, CPK33, CPK34, CPK4, CPK5, CPK6, CPK7, CPK9, CRK, IQD13, IQD14, IQD19, iqd2, IQD22, IQD23, IQD24, IQD25,
IQD26, IQD27, IQD3, iqd32, iqd33, Iqd4, PEPKR1, PEPKR2, PPCK1, PPCK2

Genes annotated directly: enables, ISS (36):
- AT1G11280 (S-locus lectin protein kinase family protein)
- AT1G11300 (G-type lectin S-receptor-like Serine/Threonine-kinase)
- AT1G11303 (G-type lectin S-receptor-like Serine/Threonine-kinase)
- AT1G11330 (S-locus lectin protein kinase family protein)
- AT1G11340 (G-type lectin S-receptor-like Serine/Threonine-kinase)
- AT1G11410 (S-locus lectin protein kinase family protein)
- AT1G34300 (lectin protein kinase family protein)
- AT1G61360 (S-locus lectin protein kinase family protein)
- AT1G61370 (S-locus lectin protein kinase family protein)
- AT1G61390 (S-locus lectin protein kinase family protein)
- AT1G61400 (S-locus lectin protein kinase family protein)
- AT1G61420 (S-locus lectin protein kinase family protein)
- AT1G61430 (S-locus lectin protein kinase family protein)
- AT1G61440 (S-locus lectin protein kinase family protein)
- AT1G61460 (G-type lectin S-receptor-like Serine/Threonine-kinase)
- AT1G61480 (S-locus lectin protein kinase family protein)
- AT1G61490 (S-locus lectin protein kinase family protein)
- AT1G61500 (S-locus lectin protein kinase family protein)
- AT1G61550 (S-locus lectin protein kinase family protein)
- AT1G61610 (S-locus lectin protein kinase family protein)
- AT1G67520 (lectin protein kinase family protein)
- AT2G19130 (S-locus lectin protein kinase family protein)
- AT2G41890 (curculin-like (mannose-binding) lectin family protein / PAN domain-containing protein)
- AT4G03230 (G-type lectin S-receptor-like Serine/Threonine-kinase)
- AT4G11900 (S-locus lectin protein kinase family protein)
- AT4G27290 (S-locus lectin protein kinase family protein)
- AT4G27300 (S-locus lectin protein kinase family protein)
- AT5G24080 (Protein kinase superfamily protein)
- AT5G35370 (S-locus lectin protein kinase family protein)
- B120 (S-locus lectin protein kinase family protein)
- CES101 (lectin protein kinase family protein)
- PSEUDOSRKA (miscRNA)
- RLK1 (receptor-like protein kinase 1)
- RLK4 (receptor-like protein kinase 4)
- SD1-29 (S-domain-1 29)
- SD2-5 (S-domain-2 5)

Genes annotated directly: enables, IEA (12):
- ACA10 (autoinhibited Ca(2+)-ATPase 10)
- ACA11 (autoinhibited Ca2+-ATPase 11)
- ACA7
- AT3G54570 (Plant calmodulin-binding protein-like protein)
- AT4G31000 (Calmodulin-binding protein)
- AT5G07820 (Plant calmodulin-binding protein-like protein)
- AT5G15430 (Plant calmodulin-binding protein-like protein)
- AT5G39380 (Plant calmodulin-binding protein-like protein)
- AT5G61260 (Plant calmodulin-binding protein-like protein)
- GAD3 (glutamate decarboxylase 3)
- GAD4 (glutamate decarboxylase 4)
- GAD5 (glutamate decarboxylase 5)

Shown not to apply (4):
- IBR5 (indole-3-butyric acid response 5): enables, IDA PMID:14570888
- MKP2 (MAPK phosphatase 2): enables, IDA PMID:14570888
- NADK1 (NAD kinase 1): enables, IDA PMID:15247403
- SARD1 (Calmodulin binding protein-like protein): enables, IDA PMID:20921422; IDA PMID:21615571
